# ZNF746 (zinc finger protein 746)

Organism: Homo sapiens
Source: ChEA3 tissue library, circulatory
Content: genes co-expressed with the factor in samples of this tissue

Co-expressed genes (300):
CHFR CLEC16A HIC2 NELFA ZNF500 ZNF335 CAPN15 GAK WDR90 SNAPC4 BRF1 ASPSCR1 FCSK BRPF1 SERPINF2 ZSCAN25 APBA3 ZNF324 GNB1L SLC7A6OS GTPBP3 DNAH1 ZNF696 ZNF316 LRRC24
ARHGAP39 DHX30 PRR5 AP5Z1 ELL MED26 PPAN-P2RY11 RNF166 ZNF783 ANKS3 PLCH2 DIDO1 AOC2 ZNF385A AP5B1 LRRC14 CXorf38 CACTIN TIGD5 RAB40C GET4 EHMT1 EPHA2 IGFALS AP5S1
TSNARE1 GGA1 RTEL1-TNFRSF6B KLHL26 LMTK1 PPP1R37 CTDP1 FBXL14 TOP3B BCAN MROH1 FAM131A SPMIP11 ATRIP TMC6 OGFR ZNF707 RPTOR PLPP2 CLUH SFXN5 SPATA2L MATN1 AMBRA1 CAPN10
MORN1 H2BC20P RRP12 UNC93B1 CFAP45 UNC13D TYRO3 LRSAM1 MC1R AMIGO3 ZNF205 RP11-250H24.2 PRICKLE3 PWWP2B HOXB9 HGFAC FCHO1 MYBBP1A AGAP5 AXIN1 MCRIP2 NOXA1 DPH7 TNK1 HOXD9
ALS2CL NLGN3 FRMD8 MAU2 WDR81 GDF15 ADCK5 CCDC57 HGS PITPNM2 BICRA ZNF839 AKAP8 FBXO6 ZC3H3 DPH1 DHX34 RP11-331F4.4 SNX15 DNAH17 TFEB XRCC3 SFSWAP TTC38 DDX51
MED9 SLC12A7 SLC16A5 MTG2 CBARP ELFN2 TRMT44 APC2 IZUMO4 ZFP64 FSD1 MIEF2 LBX2 EXD3 AGRN LTB4R2 ANKMY1 IL27RA AMH CNKSR1 KIFC3 FLCN ZNF584 NPLOC4 DUSP8
TPGS1 FAM186B CARD10 TSSK5P KIF17 ZNF837 NFKBIB ENDOV DHX37 RP11-927P21.7 ZNF276 LMTK2 IRF2BP1 NUDT16L1 ORAI1 SBNO2 ENKD1 NFRKB SLC26A1 SAP25 SCRIB C19orf25 EP400P1 LRWD1 SCO2
PLEKHH3 KRTAP5-2 ZDHHC11 ARTN CMTM8 KCNV2 RASL10A PPP1R16A ANO7L1 ZNHIT2 MAP3K14 AMER1 KCTD19 SLC9A5 ESRRA E4F1 ZNF408 RP11-111F5.5 ZNF598 RNF32 RP11-55J15.2 NAIF1 ANKRD16 FAM238B KIAA0930
TRIM11 RP11-1212A22.1 CTRB2 UNKL PYY2 RP11-356I18.1 ALX3 OSBPL7 POLRMT ACTR3B C10orf55 TPCN2 PHOSPHO1 CCDC157 CORO7 PGS1 MGAT5B POLM ATG2A FBXO31 PLEKHM2 CPSF1P1 KLHDC4 ARID5A ARMC5
CH507-9B2.5 ZNF787 PANO1 NOTCH1 ZNF628 RPUSD2 STKLD1 ZXDC MRPS26 CTRB1 ACSF3 LAT2 LPAR2 BRD1 REXO1 ARID3B PPP1R3F IFITM5 CHKB-CPT1B PUS1 POLN RELB GRIN2C HSD17B1 CDK5R1
FBXL8 CEP131 CLDN15 PHC2 SLC7A5P1 LCAT STOML1 ELMO3 SMIM22 ZFP92 CLASRP MBD1 VPS37D FRS3 FZR1 ZBTB48 RHPN1 PRKAB1 DUS1L SLC26A11 ZNF296 RNF213 GMEB2 CLCN2 PISD
SH3GL1P1 PLPPR3 ALKBH4 ING5 CCDC120 DNASE1L2 DGKZ ASIC3 KDM2B DENND1A TNFRSF10A CEP104 TMEM120B LRRC47 C11orf91 KCTD13 IL4I1 DPF2 TOP3A PPP1R13L GNG3 CHEK2P2 ZNF574 FLYWCH1 PKD1P6
